Organism: Homo sapiens
Source: miEAA, miRPathDB GO Biological process mature

microRNAs (128):
hsa-miR-1-3p hsa-miR-101-3p hsa-miR-107 hsa-miR-1181 hsa-miR-124-3p hsa-miR-125a-5p hsa-miR-125b-1-3p hsa-miR-125b-5p hsa-miR-126-3p hsa-miR-1277-3p hsa-miR-128-1-5p hsa-miR-128-3p hsa-miR-130a-3p hsa-miR-130b-3p hsa-miR-132-3p hsa-miR-133a-3p hsa-miR-133b hsa-miR-135a-5p hsa-miR-135b-5p hsa-miR-138-5p hsa-miR-139-5p hsa-miR-140-5p hsa-miR-141-3p hsa-miR-143-3p hsa-miR-145-5p
hsa-miR-146a-5p hsa-miR-148a-3p hsa-miR-148b-3p hsa-miR-152-3p hsa-miR-153-3p hsa-miR-155-5p hsa-miR-15a-5p hsa-miR-15b-5p hsa-miR-17-5p hsa-miR-181a-5p hsa-miR-182-5p hsa-miR-183-5p hsa-miR-184 hsa-miR-185-5p hsa-miR-18a-5p hsa-miR-194-5p hsa-miR-195-5p hsa-miR-199a-3p hsa-miR-199a-5p hsa-miR-19a-3p hsa-miR-19b-3p hsa-miR-200a-3p hsa-miR-200b-3p hsa-miR-200c-3p hsa-miR-202-3p
hsa-miR-203a-3p hsa-miR-203a-5p hsa-miR-204-5p hsa-miR-205-5p hsa-miR-206 hsa-miR-21-5p hsa-miR-212-3p hsa-miR-214-3p hsa-miR-218-5p hsa-miR-22-3p hsa-miR-221-3p hsa-miR-223-3p hsa-miR-224-5p hsa-miR-23a-3p hsa-miR-26a-5p hsa-miR-26b-5p hsa-miR-27a-3p hsa-miR-29a-3p hsa-miR-29b-3p hsa-miR-29c-3p hsa-miR-301a-3p hsa-miR-301b-3p hsa-miR-30a-3p hsa-miR-30a-5p hsa-miR-30c-5p
hsa-miR-31-3p hsa-miR-323a-3p hsa-miR-335-5p hsa-miR-339-3p hsa-miR-33a-5p hsa-miR-33b-5p hsa-miR-34a-3p hsa-miR-34a-5p hsa-miR-34b-5p hsa-miR-34c-5p hsa-miR-3609 hsa-miR-3619-3p hsa-miR-3666 hsa-miR-3690 hsa-miR-376c-3p hsa-miR-378a-3p hsa-miR-424-5p hsa-miR-4272 hsa-miR-429 hsa-miR-4295 hsa-miR-448 hsa-miR-449a hsa-miR-451a hsa-miR-452-5p hsa-miR-454-3p
hsa-miR-4678 hsa-miR-487b-3p hsa-miR-491-5p hsa-miR-493-3p hsa-miR-494-3p hsa-miR-497-5p hsa-miR-5003-5p hsa-miR-503-3p hsa-miR-503-5p hsa-miR-519a-3p hsa-miR-519b-3p hsa-miR-519c-3p hsa-miR-548ah-5p hsa-miR-574-3p hsa-miR-582-5p hsa-miR-583 hsa-miR-624-3p hsa-miR-625-3p hsa-miR-630 hsa-miR-6740-5p hsa-miR-6818-5p hsa-miR-6820-5p hsa-miR-6838-5p hsa-miR-744-5p hsa-miR-765
hsa-miR-892b hsa-miR-9-5p hsa-miR-96-5p

microRNA set: cell surface receptor signaling pathway
